Myc-Max complex
Macaca mulatta, Gene Ontology annotations

A transcription factor complex that consists of a heterodimer of the bHLH-ZIP proteins Myc and Max.

Identifier: GO:0071943
Parent terms: is a RNA polymerase II transcription regulator complex
Aspect: cellular component
Evidence codes: IBA biological aspect of ancestor; IEA electronic annotation

Genes annotated directly (3):
- MAX (MYC associated factor X): part of, IEA
- MYC (MYC proto-oncogene, bHLH transcription factor): part of, IEA; IBA
- MYCN (MYCN proto-oncogene, bHLH transcription factor): part of, IEA
